Organism: Homo sapiens
Source: ChEA3 tissue library, colon
Content: genes co-expressed with the factor in samples of this tissue

Co-expressed genes (300):
MGAT4B, ACADS, NR2F6, TPRN, TST, ARHGEF16, DGKQ, PFKL, CDX1, IHH, MMP15, LLGL2, CAMSAP3, SACK1E, RAPGEFL1, SEPHS2, AMN, EPHA10, NBL1, GPT, ST14, MAPK13, GNA11, LDHD, MIGA2,
NHSL3, PXMP2, ANKRD9, BDH1, HDHD3, PTK6, ALKBH7, RASSF7, HACL2, CACFD1, ADCY6, CLDN3, GBA2, HSD11B2, TMEM54, GRAMD4, PGAP3, CAPN15, MISP, RAB40C, RFLNA, MPND, CAPN5, GAK, CORO1B,
ZNF219, SHROOM1, AKR7A3, CDC42BPG, STARD10, PHETA1, FBXW5, ERBB2, GSTK1, MINK1, TRPM4, TJP3, FCSK, BICDL2, LGALS4, PLCD3, ADAP1, ARHGEF10L, DGAT1, PLEKHG6, TPRG1L, CLDN7, CC2D1A, RPS6KA1, SLC39A5,
MAST2, STAP2, PGAP6, MPST, MAP2K2, ITPKA, NAPRT, PLEKHA6, DNM2, VIPR1, ANXA11, HOOK2, IMPA2, KIAA2013, DAB2IP, VPS51, HADH, KCNQ1, USH1C, TMEM129, CEBPA, INF2, DNPEP, SMPD3, GIPC1,
KLC4, ECHS1, STK11, CHMP4B, PLEKHJ1, ENGASE, SLC66A2, CRAT, RETSAT, SLC35D2, CKMT1A, PPP1R1B, GALNT12, ZNF768, TP53I3, MT-CO3, CDC42EP5, RABL6, ZNF703, DTX4, ZFYVE27, SRC, REPIN1, PRR15, ZBTB7B,
CISD3, ABR, KCNK5, SLC67A1, NOXA1, CGN, ACADVL, SEMA4G, AKAP1, CAPN1, EDF1, GTPBP6, B4GALNT3, MYH14, EXOC3L4, TMEM250, TSPAN15, HIGD2A, URAD, FASTK, SLC6A7, NUDT16, PLCD1, CEP170B, BAIAP2L2,
FOXA3, CARD10, SLC33A2, SLC25A1, IGSF9, ATG4D, MYO1D, ECI1, TNK1, ULK3, SPINT1, ACAA1, AOC1, ELF3, ZFYVE28, ACSS2, D2HGDH, ARRDC1, SDF4, GRTP1, ITPK1, CANT1, MVP, CHP2, RAB25,
ANO9, ZDHHC7, ZDHHC3, PLA2G4F, MARVELD3, TMEM184A, NRARP, SDC1, HNF4A, OSBPL7, TRAF4, PADI2, EPHX2, METRNL, RETREG2, SLC22A23, NR1I2, SLC27A4, ARHGAP44, TMEM37, CHPT1, CNNM4, SLC38A10, VILL, CYP4F12,
ZNF513, ABHD12, PACSIN2, EPS8L3, ASAP3, LGALS3BP, AKR7A2, VSIG2, SLC44A4, DCAF11, COX4I1, TPCN1, TAX1BP3, INPP5J, SULT1A4, MTMR11, GALM, CH507-9B2.3, MAPK3, MPC2, EPN1, PRADC1, BAG1, PSKH1, RALY,
DAGLA, ESRP2, RHOT2, SOWAHA, SPIRE2, APOBR, SLC9A1, DGCR2, ATP1A1, RNPEP, VPS28, RUSF1, PRDX5, NHERF1, CMBL, ARHGAP27, PIGZ, OPLAH, ACVR1B, PKP3, SPACA4, HADHA, FXYD3, ZNF524, ADRA2A,
SIRT6, PLXNB1, RNPEPL1, KLF4, PCDH1, PAQR8, ETFA, EEIG1, MAP3K11, PWWP2B, SULT1A1, JTB, SLC12A7, METTL25B, AGFG2, MYO7B, MT-ND1, GPAA1, COQ4, EMC10, CLDN4, TPSG1, KLK1, SLC22A5, CAMK2N1,
GMDS, NAXD, PRKCZ, MYO1A, CES3, MAZ, ABCC3, HMGCS2, MGLL, NEURL1B, GAS6, LGALS9C, ATP2C2, APH1A, CDKN2B, WNK4, COX5A, AKR1B10, EPS8L2, GUCY2C, TMEM259, TEF, PRR5L, BEST4, SLC35B3

Transcription factor: ESRRA (estrogen related receptor alpha)
